# ANKRD44-AS1

Organism: Homo sapiens
Source: Enrichr library lncHUB lncRNA Co-Expression
Set type: genes whose expression correlates most with the named gene across public RNA-seq samples
Resource: https://amp.pharm.mssm.edu/lnchub/

Genes (100):
- ADGB (androglobin)
- AKAP14 (A-kinase anchoring protein 14)
- ANKRD66 (ankyrin repeat domain 66)
- APOBEC4 (apolipoprotein B mRNA editing enzyme catalytic polypeptide like 4)
- ARMC3 (armadillo repeat containing 3)
- C11orf16 (chromosome 11 open reading frame 16)
- C11orf97 (chromosome 11 open reading frame 97)
- C1orf87 (chromosome 1 open reading frame 87)
- C6orf118 (chromosome 6 open reading frame 118)
- CAPSL (calcyphosine like)
- CATSPERD (catsper channel auxiliary subunit delta)
- CCDC17 (coiled-coil domain containing 17)
- CCDC33 (coiled-coil domain containing 33)
- CCDC78 (coiled-coil domain containing 78)
- CDHR4 (cadherin related family member 4)
- CFAP100 (cilia and flagella associated protein 100)
- CFAP107 (cilia and flagella associated protein 107)
- CFAP126 (cilia and flagella associated protein 126)
- CFAP144 (cilia and flagella associated protein 144)
- CFAP157 (cilia and flagella associated protein 157)
- CFAP161 (cilia and flagella associated protein 161)
- CFAP184 (cilia and flagella associated protein 184)
- CFAP206 (cilia and flagella associated protein 206)
- CFAP276 (cilia and flagella associated protein 276)
- CFAP299 (cilia and flagella associated protein 299)
- CFAP43 (cilia and flagella associated protein 43)
- CFAP45 (cilia and flagella associated protein 45)
- CFAP53 (cilia and flagella associated protein 53)
- CFAP57 (cilia and flagella associated protein 57)
- CFAP65 (cilia and flagella associated protein 65)
- CFAP77 (cilia and flagella associated protein 77)
- CFAP90 (cilia and flagella associated protein 90)
- CFAP97D2 (CFAP97 domain containing 2)
- CFAP99 (cilia and flagella associated protein 99)
- CIBAR2 (CBY1 interacting BAR domain containing 2)
- CIMAP3 (ciliary microtubule associated protein 3)
- CIMIP1 (ciliary microtubule inner protein 1)
- CIMIP6 (ciliary microtubule inner protein 6)
- CLXN (calaxin)
- CNGA4 (cyclic nucleotide gated channel subunit alpha 4)
- CROCC2 (ciliary rootlet coiled-coil, rootletin family member 2)
- DCDC2B (doublecortin domain containing 2B)
- DNAAF1 (dynein axonemal assembly factor 1)
- DNAAF3 (dynein axonemal assembly factor 3)
- DNAAF6 (dynein axonemal assembly factor 6)
- DNAAF8 (dynein axonemal assembly factor 8)
- DNAH12 (dynein axonemal heavy chain 12)
- DNAI1 (dynein axonemal intermediate chain 1)
- DNAI2 (dynein axonemal intermediate chain 2)
- DRC1 (dynein regulatory complex subunit 1)
- DRC2 (dynein regulatory complex subunit 2)
- DRC3 (dynein regulatory complex subunit 3)
- DRC7 (dynein regulatory complex subunit 7)
- DYDC1 (DPY30 domain containing 1)
- DYDC2 (DPY30 domain containing 2)
- DYNLRB2 (dynein light chain roadblock-type 2)
- DYNLT4 (dynein light chain Tctex-type 4)
- ENKUR (enkurin, TRPC channel interacting protein)
- FAM216B (family with sequence similarity 216 member B)
- FAM81B (family with sequence similarity 81 member B)
- FOXJ1 (forkhead box J1)
- GAS2L2 (growth arrest specific 2 like 2)
- HOATZ (HOATZ cilia and flagella associated protein)
- LDLRAD1 (low density lipoprotein receptor class A domain containing 1)
- LOC102723475 (potassium voltage-gated channel subfamily E regulatory subunit 1B)
- LRRC10B (leucine rich repeat containing 10B)
- LRRC18 (leucine rich repeat containing 18)
- LRRC23 (leucine rich repeat containing 23)
- LRRC43 (leucine rich repeat containing 43)
- LRRC46 (leucine rich repeat containing 46)
- LRRC71 (leucine rich repeat containing 71)
- LRRC74B (leucine rich repeat containing 74B)
- MORN5 (MORN repeat containing 5)
- ODAD1 (outer dynein arm docking complex subunit 1)
- ODAD4 (outer dynein arm docking complex subunit 4)
- PIERCE1 (piercer of microtubule wall 1)
- PPIL6 (peptidylprolyl isomerase like 6)
- RIBC1 (RIB43A domain with coiled-coils 1)
- ROPN1L (rhophilin associated tail protein 1 like)
- RSPH1 (radial spoke head component 1)
- RSPH4A (radial spoke head component 4A)
- SAXO4 (stabilizer of axonemal microtubules 4)
- SNTN (sentan, cilia apical structure protein)
- SPA17 (sperm autoantigenic protein 17)
- SPEF1 (sperm flagellar and cilia associated 1)
- SPMIP6 (sperm microtubule inner protein 6)
- STOML3 (stomatin like 3)
- TEKT1 (tektin 1)
- TEKT2 (tektin 2)
- TEKT4 (tektin 4)
- TMEM190 (transmembrane protein 190)
- TMEM212 (transmembrane protein 212)
- TOGARAM2 (TOG array regulator of axonemal microtubules 2)
- TPPP3 (tubulin polymerization promoting protein family member 3)
- TUBA4B (tubulin alpha 4b)
- VWA3A (von Willebrand factor A domain containing 3A)
- VWA3B (von Willebrand factor A domain containing 3B)
- WDR38 (WD repeat domain 38)
- ZBBX (zinc finger B-box domain containing)
- ZMYND10 (zinc finger MYND-type containing 10)
